body fluid secretion
Danio rerio, Gene Ontology annotations

The controlled release of a fluid by a cell or tissue in an animal.

Identifier: GO:0007589
Parent terms: is a secretion; is a regulation of body fluid levels
Child terms with annotated genes: saliva secretion (1); mucus secretion (1)
Aspect: biological process
Evidence codes: IMP mutant phenotype

Genes annotated directly (1):
- cse1l (chromosome segregation 1 like): acts upstream of or within, IMP PMID:20933420

Further genes annotated to more specific terms (2):
si:ch73-234b20.5 chrm3a
